spliceosomal tri-snRNP complex
Schizosaccharomyces pombe, Gene Ontology annotations

A spliceosomal snRNP complex that is formed by the association of the U4/U6 (or U4atac/U6atac) snRNP with the U5 snRNP.

Identifier: GO:0097526
Parent terms: is a spliceosomal snRNP complex
Child terms with annotated genes: U4/U6 x U5 tri-snRNP complex (30)
Aspect: cellular component
Evidence codes: IBA biological aspect of ancestor

Genes annotated directly: part of, IBA (6):
lsm4, lsm7, prp31, smd1, smd3, smg1

Further genes annotated to more specific terms (24):
smd2 sme1 lsm5 prp1 dim1 snp27 prp18 lsm2 rna4 ubp10 brr2 smf1 spp42 cwf10 prp38 SPOM_SPAC22E12.02 smb1 snu66 snu23 snu13 lsm3 prp3 lsm8 lsm6
